Organism: Rattus norvegicus
Source: miEAA, GO Annotations indirect mature

microRNAs (3):
rno-miR-1-3p rno-miR-206-3p rno-miR-320-3p

microRNA set: insulin-like growth factor ternary complex (GO:0042567)
